Transcription factor: MEIS2 (Meis homeobox 2)
Species: Homo sapiens
Database: ChEA3, GTEx co-expression library
Content: the 300 genes whose expression follows the factor's most closely across GTEx samples

Co-expressed genes (299):
ADISSP, KLHL13, ADCY5, PNCK, RNF150, NPTN, RARB, PBX1, PCP4, TSPYL3, TMEM158, KLHL23, DRD1, RASD2, RGS9, PDE7B, LMO3, GNAL, GPR6, PTPN5, KCNA4, DGKB, ARPP21, LAMP5, GNG7,
B3GALT5-AS1, PDE1B, CD27-AS1, OBSCN-AS1, MEIS1, TCAF1, CACNA1H, PPP1R1B, PLCB1, BBS1, PSD, OTOF, LINC01616, ROR2, WFS1, LRCH2, LINC01551, KCNMA1, GUCY1B1, SYNDIG1L, NME4, ANO3, PGM5, EML1, ABI2,
FAM168B, PRICKLE2, DTX3, CCND2-AS1, MYLK, RIC8B, ZNF503-AS2, GPR88, HTR6, POU3F4, KCNH4, MANBAL, SLC25A23, CYP46A1, ARPP19, NCDN, SYNPR, C3orf70, SIX3-AS1, FAXC, ANKRD63, ATP2B4, HAND2-AS1, PBX3, AKAP5,
PTMS, LRRTM1, DLX6, DACT2, EXTL2, HTR2C, IL17RD, HPCA, THRA, CTXN1, LINC01798, SLC32A1, HAND2, PENK, FOXP2, MXRA7, TRMT61A, GPR52, SOWAHA, CACNA1C, GAD2, SEMA3A, CACNG4, NDN, CAMKV,
FAT3, GPR149, TMBIM7P, GABRA4, ZC3H12B, LRRC10B, NLGN2, PPP1R9A, RESP18, LINC00523, SDC3, SPOP, CACNB2, HTR1D, NSG2, ZFTA, LINC01250, SOX1-OT, SOX11, LINC01951, INSYN2A, GJC1, SERTAD4-AS1, PDYN, ENOX1,
TMEM35A, SPIN1, EYA1, LINC02525, BAG2, CKB, CBX7, CHD3, SHISA9, DRD3, DBN1, PDE10A, DENND2B, SIX3, ZSCAN18, DCHS2, SLITRK3, TUNAR, SLC5A7, DPYSL3, ST8SIA3, ZC4H2, INPP5A, GABRA5, CNN1,
ARHGEF25, GUCY1A1, ZMYND11, PPP3CA, FAM237A, MRGPRF, TGFB1I1, DRD2, LINC02304, DCTN1-AS1, MID1, ZNF667-AS1, CSRP1, RPRML, DCHS1, CHIC1, C1QTNF4, RAMP1, YJEFN3, TACR2, KCTD17, LONRF2, BAIAP2-DT, CETN2, CC2D2A,
CBY1, KLHL42, KCNN3, PCP4L1, GABBR1, EBF4, ADAMTS19, PTGFRN, PLA2G2C, CNMD, LIMS2, FAM149A, IMPG1, METTL24, LINC02299, FOXP1, ACTG2, DIPK1A, LINC00290, NRP2, PRTFDC1, HSPBP1, ANKRD34B, FOXF1, KIRREL3,
KCNF1, SLC35D3, WLS, SSBP4, LRP3, KCNMB1, CASC15, ILK, NT5C3B, CDC42BPA, CXXC4-AS1, EID1, HHIPL1, DIAPH1, ARMC9, SMTN, C4orf50, LMF1, RERG, EPHA7, COCH, PRUNE2, LINC01797, MLF2, NBEA,
RTL8A, KCTD4, CACNA1E, EMILIN1, CDK17, CHMP3, SRP14, PDZRN3, SYNM, SSC5D, NGEF, SH2D5, TMEM240, KANK2, JAKMIP1, SPEF1, PARVA, FENDRR, FBXL16, DGKH, NFASC, SERTAD4, MAP6, FLRT1, FBXL22,
DCLK2, PBXIP1, PPP1R12B, SPRYD3, RGS14, CFAP20DC-AS1, PDLIM7, FZD7, CORT, VTI1A, PNMA1, SP9, PTBP2, SAXO6, BCL2L2, LINC02346, GPR139, TMEM200B, PRNP, SLMAP, REEP1, SGCE, PGM5-AS1, ZBTB4, TAC1,
ZNF615, DMWD, ZNF503, LINC01278, SUPT20HL1, CHRM4, DCAF15, MAPK1, ZNRF2, DENND2A, ARMCX1, PALLD, ANKFY1, SRF, KCNQ4, PKIG, ADAM33, NECAB2, STON1, NACC2, EHMT2, HS3ST5, LRRC7, DIXDC1
